aggrephagy
Macaca mulatta, Gene Ontology annotations

The selective degradation of protein aggregates by macroautophagy.

Identifier: GO:0035973
Parent terms: is a macroautophagy
Aspect: biological process
Evidence codes: IBA biological aspect of ancestor; IEA electronic annotation

Genes annotated directly (1):
- UBQLN1 (ubiquilin 1): involved in, IEA

Genes annotated directly: involved in, IBA; IEA (4):
- SQSTM1 (sequestosome 1)
- WDR81 (WD repeat domain 81)
- ATG5 (autophagy related 5)
- WDFY3 (WD repeat and FYVE domain containing 3)

Genes annotated directly: involved in, IBA (4):
- ATG4A (autophagy related 4A cysteine peptidase)
- ATG4B (autophagy related 4B cysteine peptidase)
- ATG4C (autophagy related 4C cysteine peptidase)
- ATG4D (autophagy related 4D cysteine peptidase)
